# PD218239

Organism: Homo sapiens
Source: Probes & Drugs

Targets (5):
- HTT (huntingtin): biochemical pActivity 4.5
- LMNA (lamin A/C): biochemical pActivity 5.0
- RORC (RAR related orphan receptor C): biochemical pActivity 4.45
- SKA: biochemical pActivity 5.2
- TGR: biochemical pActivity 4.45
